GO term: mesenchyme migration
Species: Homo sapiens
Database: Gene Ontology annotations
Description: The process in which the population of cells that make up a mesenchyme undergo directed movement.
Identifier: GO:0090131
Parent terms: is a tissue migration; part of mesenchyme morphogenesis
Aspect: biological process
Evidence codes: ISS sequence or structural similarity

Genes annotated directly: involved in, ISS (4):
- ACTA2 (actin alpha 2, smooth muscle)
- ACTC1 (actin alpha cardiac muscle 1)
- ACTA1 (actin alpha 1, skeletal muscle)
- ACTG2 (actin gamma 2, smooth muscle)
